microRNA set: AMP transmembrane transporter activity (GO:0080122)
Species: Mus musculus
Database: miEAA, GO Annotations indirect mature

microRNAs (9):
mmu-miR-1199-5p, mmu-miR-298-5p, mmu-miR-1839-5p, mmu-miR-709, mmu-miR-339-5p, mmu-miR-1912-3p, mmu-miR-10b-5p, mmu-miR-741-3p, mmu-miR-10a-5p
